# SURVIVAL IN PANCREATIC CANCER

Organism: Homo sapiens
Source: Enrichr library GWAS Catalog 2025
Set type: genes mapped to variants associated with a trait
Resource: https://www.ebi.ac.uk/gwas

Genes (24):
- PREX2 (phosphatidylinositol-3,4,5-trisphosphate dependent Rac exchange factor 2)
- LGR4 (leucine rich repeat containing G protein-coupled receptor 4)
- ZNF608 (zinc finger protein 608)
- SBF2 (SET binding factor 2)
- CLYBL (citramalyl-CoA lyase)
- IL17F (interleukin 17F)
- HPS5 (HPS5 biogenesis of lysosomal organelles complex 2 subunit 2)
- DCP1B (decapping mRNA 1B)
- ACOT11 (acyl-CoA thioesterase 11)
- ASTN2 (astrotactin 2)
- ERO1B (endoplasmic reticulum oxidoreductase 1 beta)
- PRB2 (proline rich protein BstNI subfamily 2)
- KCNK10 (potassium two pore domain channel subfamily K member 10)
- RUNX2 (RUNX family transcription factor 2)
- WHRN (whirlin)
- CTNNA2 (catenin alpha 2)
- IGSF21 (immunoglobin superfamily member 21)
- ZNF207 (zinc finger protein 207)
- GTF2H1 (general transcription factor IIH subunit 1)
- LDLRAD4 (low density lipoprotein receptor class A domain containing 4)
- B4GALT4 (beta-1,4-galactosyltransferase 4)
- SMAP2 (small ArfGAP2)
- LIN7C (lin-7 cell polarity scaffold C)
- PAIP2B (poly(A) binding protein interacting protein 2B)
